Organism: Caenorhabditis elegans
Source: WormBase phenotype annotations

Genes whose perturbation gives this phenotype (2):
- lin-49 (Protein lin-49): (allele) WB:WBVar00248947
- egl-38 (Paired box protein 5 homolog): (allele) WBPaper00002924; (allele) WB:WBVar00089608

Phenotype: U lineage variant
The descendants of the U cell (which divides only in the males) exhibit altered developmental programs compared to their counterparts in control animals.
Identifier: WBPhenotype:0000833
Parent terms: is a male specific lineage variant
